# Nonorganic psychosis

Organism: Homo sapiens
Source: DisGeNET, curated associations
Class: Mental or Behavioral Dysfunction

Associated genes (69):
- C9orf72 (C9orf72-SMCR8 complex subunit): score 0.40; PSYGENET; 3 papers
- CACNA1C (calcium voltage-gated channel subunit alpha1 C): score 0.39; PSYGENET; 1 papers
- LEP (leptin): score 0.35; PSYGENET; 1 papers
- PDE10A (phosphodiesterase 10A): score 0.35; PSYGENET; 1 papers
- CALR (calreticulin): score 0.33; PSYGENET; 2 papers
- FKBP5 (FKBP prolyl isomerase 5): score 0.33; PSYGENET; 1 papers
- GCH1 (GTP cyclohydrolase 1): score 0.33; PSYGENET; 1 papers
- ANK3 (ankyrin 3): score 0.32; PSYGENET; 1 papers
- CRHR1 (corticotropin releasing hormone receptor 1): score 0.32; PSYGENET; 1 papers
- CYP2B6 (cytochrome P450 family 2 subfamily B member 6): score 0.32; PSYGENET; 1 papers
- DLX1 (distal-less homeobox 1): score 0.32; PSYGENET; 1 papers
- KCNH2 (potassium voltage-gated channel subfamily H member 2): score 0.32; PSYGENET; 2 papers
- TCF4 (transcription factor 4): score 0.32; PSYGENET; 1 papers
- MED12 (mediator complex subunit 12): score 0.32; PSYGENET; 1 papers
- NPAS3 (neuronal PAS domain protein 3): score 0.32; PSYGENET; 1 papers
- TET1 (tet methylcytosine dioxygenase 1): score 0.32; PSYGENET; 1 papers
- NDEL1 (nudE neurodevelopment protein 1 like 1): score 0.32; PSYGENET; 1 papers
- CD34 (CD34 molecule): score 0.31; PSYGENET; 1 papers
- FTL (ferritin light chain): score 0.31; PSYGENET; 1 papers
- GRIK4 (glutamate ionotropic receptor kainate type subunit 4): score 0.31; PSYGENET; 1 papers
- GSTP1 (glutathione S-transferase pi 1): score 0.31; PSYGENET; 1 papers
- ME2 (malic enzyme 2): score 0.31; PSYGENET; 1 papers
- GADD45B (growth arrest and DNA damage inducible beta): score 0.31; PSYGENET; 2 papers
- SEPTIN2 (septin 2): score 0.31; PSYGENET; 1 papers
- NQO2 (N-ribosyldihydronicotinamide:quinone dehydrogenase 2): score 0.31; PSYGENET; 1 papers
- NPY1R (neuropeptide Y receptor Y1): score 0.31; PSYGENET; 1 papers
- OPRM1 (opioid receptor mu 1): score 0.31; PSYGENET; 2 papers
- PTPRC (protein tyrosine phosphatase receptor type C): score 0.31; PSYGENET; 1 papers
- SAT1 (spermidine/spermine N1-acetyltransferase 1): score 0.31; PSYGENET; 1 papers
- ST3GAL1 (ST3 beta-galactoside alpha-2,3-sialyltransferase 1): score 0.31; PSYGENET; 1 papers
- SLC6A9 (solute carrier family 6 member 9): score 0.31; PSYGENET; 1 papers
- TBX1 (T-box transcription factor 1): score 0.31; PSYGENET; 2 papers
- TDO2 (tryptophan 2,3-dioxygenase): score 0.31; PSYGENET; 1 papers
- TGFB1 (transforming growth factor beta 1): score 0.31; PSYGENET; 1 papers
- TRPM2 (transient receptor potential cation channel subfamily M member 2): score 0.31; PSYGENET; 1 papers
- TYR (tyrosinase): score 0.31; PSYGENET; 1 papers
- PLA2G6 (phospholipase A2 group VI): score 0.31; PSYGENET; 1 papers
- PICK1 (protein interacting with PRKCA 1): score 0.31; PSYGENET; 1 papers
- OLIG2 (oligodendrocyte transcription factor 2): score 0.31; PSYGENET; 1 papers
- WWC1 (WW and C2 domain containing 1): score 0.31; PSYGENET; 1 papers
- TENM4 (teneurin transmembrane protein 4): score 0.31; PSYGENET; 1 papers
- APOBEC3C (apolipoprotein B mRNA editing enzyme catalytic subunit 3C): score 0.31; PSYGENET; 1 papers
- SLC39A3 (solute carrier family 39 member 3): score 0.31; PSYGENET; 1 papers
- SHANK1 (SH3 and multiple ankyrin repeat domains 1): score 0.31; PSYGENET; 1 papers
- GNB1L (G protein subunit beta 1 like): score 0.31; PSYGENET; 1 papers
- NDE1 (nudE neurodevelopment protein 1): score 0.31; PSYGENET; 1 papers
- SOBP (sine oculis binding protein homolog): score 0.31; PSYGENET; 1 papers
- PBRM1 (polybromo 1): score 0.31; PSYGENET; 1 papers
- PAK5 (p21 (RAC1) activated kinase 5): score 0.31; PSYGENET; 1 papers
- ZSCAN31 (zinc finger and SCAN domain containing 31): score 0.31; PSYGENET; 1 papers
- KCNH6 (potassium voltage-gated channel subfamily H member 6): score 0.31; PSYGENET; 1 papers
- APOBEC3A (apolipoprotein B mRNA editing enzyme catalytic subunit 3A): score 0.31; PSYGENET; 1 papers
- SP8 (Sp8 transcription factor): score 0.31; PSYGENET; 1 papers
- CDH17 (cadherin 17): score 0.30; PSYGENET; 1 papers
- FGFR2 (fibroblast growth factor receptor 2): score 0.30; PSYGENET; 1 papers
- GNA12 (G protein subunit alpha 12): score 0.30; PSYGENET; 1 papers
- HDAC2 (histone deacetylase 2): score 0.30; PSYGENET; 1 papers
- HLA-E (major histocompatibility complex, class I, E): score 0.30; PSYGENET; 1 papers
- HTR5A (5-hydroxytryptamine receptor 5A): score 0.30; PSYGENET; 1 papers
- MEF2A (myocyte enhancer factor 2A): score 0.30; PSYGENET; 1 papers
- NPAS1 (neuronal PAS domain protein 1): score 0.30; PSYGENET; 1 papers
- PCNT (pericentrin): score 0.30; PSYGENET; 1 papers
- PPP3CC (protein phosphatase 3 catalytic subunit gamma): score 0.30; PSYGENET; 1 papers
- PRKCA (protein kinase C alpha): score 0.30; PSYGENET; 1 papers
- SP1 (Sp1 transcription factor): score 0.30; PSYGENET; 1 papers
- GPR52 (G protein-coupled receptor 52): score 0.30; PSYGENET; 1 papers
- DGCR8 (DGCR8 microprocessor complex subunit): score 0.30; PSYGENET; 1 papers
- ST6GALNAC1 (ST6 N-acetylgalactosaminide alpha-2,6-sialyltransferase 1): score 0.30; PSYGENET; 1 papers
- LMOD2 (leiomodin 2): score 0.30; PSYGENET; 1 papers

UMLS: C0349204
